Organism: Homo sapiens
Source: Enrichr library DisGeNET
Set type: genes associated with a disease
Resource: https://www.disgenet.org

Genes (20):
- ANO1 (anoctamin 1)
- PKD2 (polycystin 2, transient receptor potential cation channel)
- TIMP2 (TIMP metallopeptidase inhibitor 2)
- SPARC (secreted protein acidic and cysteine rich)
- PIGR (polymeric immunoglobulin receptor)
- EGFR (epidermal growth factor receptor)
- PKHD1 (PKHD1 ciliary IPT domain containing fibrocystin/polyductin)
- CASR (calcium sensing receptor)
- FGFR3 (fibroblast growth factor receptor 3)
- ATF4 (activating transcription factor 4)
- TNF (tumor necrosis factor)
- CEP290 (centrosomal protein 290)
- PRKD1 (protein kinase D1)
- ANO7L1 (anoctamin 7 like 1 (pseudogene))
- PKD1 (polycystin 1, transient receptor potential channel interacting)
- DIABLO (diablo IAP-binding mitochondrial protein)
- PAX2 (paired box 2)
- DKK3 (dickkopf Wnt signaling pathway inhibitor 3)
- FGF2 (fibroblast growth factor 2)
- SCT (secretin)

Gene list: Simple renal cyst
